# NSC25485

Organism: Homo sapiens
Source: DSigDB
Evidence: PubChem bioassay activity

Targets (22):
- HTR5A (5-hydroxytryptamine receptor 5A)
- NR2F2 (nuclear receptor subfamily 2 group F member 2)
- CFTR (CF transmembrane conductance regulator): AC50_uM 3.38 uM
- GALR3 (galanin receptor 3)
- IL1B (interleukin 1 beta)
- NCOA1 (nuclear receptor coactivator 1)
- TDP1 (tyrosyl-DNA phosphodiesterase 1): Potency 2.0596 uM; Potency 2.3109 uM
- NCOA2 (nuclear receptor coactivator 2)
- PLA2G3 (phospholipase A2 group III)
- OPRM1 (opioid receptor mu 1)
- MC4R (melanocortin 4 receptor)
- NFE2L2 (NFE2 like bZIP transcription factor 2): Potency 0.0326 uM; Potency 0.058 uM
- NR5A1 (nuclear receptor subfamily 5 group A member 1)
- OPRD1 (opioid receptor delta 1)
- TNFRSF10B (TNF receptor superfamily member 10b)
- SMAD3 (SMAD family member 3): Potency 0.206 uM; Potency 1.122 uM; Potency 3.6626 uM
- NR5A2 (nuclear receptor subfamily 5 group A member 2)
- EPAS1 (endothelial PAS domain protein 1)
- MITF (melanocyte inducing transcription factor)
- IDH1 (isocitrate dehydrogenase (NADP(+)) 1): Potency 0.13 uM
- NCOA3 (nuclear receptor coactivator 3)
- GMNN (geminin DNA replication inhibitor): Potency 6.5131 uM
